Organism: Rattus norvegicus
Source: Gene Ontology annotations
Aspect: biological process
Evidence codes: IBA biological aspect of ancestor; IEA electronic annotation; ISO sequence orthology

Genes annotated directly (2):
- Rbm15 (RNA binding motif protein 15): involved in, IEA
- Mafb (MAF bZIP transcription factor B): involved in, IBA

Genes annotated directly: acts upstream of or within, ISO (5):
Tal1, Fas, Csf3r, Rnf41, Rarg

Further genes annotated to more specific terms (239):
Gabpa, Mir125a, P4htm, Inhba, Tob2, Ccr1, Tnfrsf11a, Stat4, Hbb-bt, Rcor1, Notch2, Rassf2, Meis1, Casp8, Zbtb46, Fshr, Mturn, Ctnnb1, Hmgb2l2, Hspa1b, Calca, Foxp1, Hspa9, Ppargc1b, Tnfaip6,
Dcstamp, Prkca, Ikzf1, Coro1c, Csf1, Zfpm1, Jag1, Dlk1, Lox, Tnf, Cdk6, Qki, Apcs, Kdm1a, Tjp2, Hbb-b2, Zfp36l1, Ripk1, Tmem178a, Hbbl1, Mir222, Il23a, Brd1, Klf13, Hax1,
Dll1, Thpol1, Rb1, Tfe3, Acin1, Meis2, Thoc5, Gfi1b, Ctnnbip1, Cib1, Taok3, Slc9b2, Faxdc2, Asxl2, Abcb10, Pias3, Klf10, Apc, Hoxa7, Lef1, Gpr171, Fos, Mir145, Clec2d, Gnas,
Tmem64, Il12b, Pou4f2, Gpr55, Isg15, Cd74, Rab7b, Adam10, Zfp36, Nckap1l, Spi1, Lilrb4, Creb1, Cdc73, Pou4f1, Trem2, Gpr68, Inpp4b, Ptpn2, Mapk14, Pithd1, Sfrp1, Adipoq, Csf2, Mpl,
Stat5b, H4c14, Gpr137b, Ror2, Mtor, Hmgb2, Tgfb1, Smap1, Rptor, Traf6, Hmgb1, Stat3, Pilrb1, Jun, Ccl5, Leo1, Mef2c, RT1-Db1, B2m, Gsk3b, Il17a, Hoxa9, Mir221, Lyn, Hif1a,
Ceacam1, Tyrobp, Il3, Mir125b1, Ccl3, Csf3, Pik3r1, Ppp3ca, Fshb, Hsf1, H4cl1, LOC120098270, Il34, Ca2, Cul4a, Csf1r, Nme1, Trib1, Hmgb2l1, Inpp5d, Erfe, Fbn1, Stat1, Gata2, Hmgb3,
Ets1, Pirb, Il4, Skic8, Glul, Kat7, Ccl9, Cebpb, Stat5a, Fstl3, Foxo3, Hoxb8, Gata1, Ifng, Fgfr3, Setd1a, Nme2, Mitf, Hoxa5, Scin, Hcls1, Ankrd54, Tescl, C1qc, Ifnb1,
Ocstamp, Tm4sf19, Cd101, Rab44, Ptk2b, Lif, Rbp1, Eif6, Fadd, Prxl2a, Mir125b2, Il5, Zbtb16, Esrra, H4c1, Med1, Ubash3b, Acvr2a, L3mbtl1, Stac2, Ldb1, Rara, Nfkbia, Senp1, Mims2,
Hspa1a, Il20, Cd4, Tesc, Rbfox2, Hist1h2ao, Tnfrsf11b, Kitlg, Myc, Cldn18, Lmo2, Eeig1, Ypel4, Paf1, Evi2b, Fbxw7, Ndfip1, Acvr1b, Runx1, Mir223, Myb, Prmt1, Cnot4, Prdm16, Id2,
H4c8, Itgam, Ctr9, Lrrc17, Pla2g3, Zbtb7a, Nedd9, Nf1, Pf4, Fes, Ninj1, Prkdc, Tnfsf11, Twist2

GO term: regulation of myeloid cell differentiation
Any process that modulates the frequency, rate or extent of myeloid cell differentiation.
Identifier: GO:0045637
Parent terms: is a regulation of hemopoiesis
Regulates: regulates myeloid cell differentiation
Child terms with annotated genes: regulation of myeloid leukocyte differentiation (152); negative regulation of myeloid cell differentiation (96); positive regulation of myeloid cell differentiation (134); regulation of erythrocyte differentiation (60); regulation of megakaryocyte differentiation (29); regulation of platelet formation (3)
